Organism: Homo sapiens
Source: ChEA3 tissue library, colon
Content: genes co-expressed with the factor in samples of this tissue

Co-expressed genes (300):
ECD, TTLL4, PIN1, SLC29A3, TBC1D31, C19orf53, SUPT3H, ZFP64, DR1, DDX20, ZNF226, POLR2I, EMC4, DTNBP1, RP11-849H4.2, RP11-77K12.1, UBE2E2, ZNF691, PEX14, BOLA3, BBS1, ZNF576, FSAF1, DCAKD, COMMD7,
HAUS7, POMK, NAA16, CCDC159, ABCC11, C12orf43, GTF2E1, NDUFA7, F8A3, OTUB1, ASCC1, ZNF232, METTL14, EXOSC3, SPRTN, DFFB, GTF3C5, ATAT1, INTS4, BLOC1S4, OGFOD1, RP11-20I23.3, KXD1, COPS5, CDPF1,
ZNF507, TMEM143, CAAP1, NOL7, AC104532.2, TSLIG1, PEDS1, CTC-487M23.8, DNAJC17, SLC25A53, MRPL43, ZNF606, GALT, TOP3A, RP11-196G11.1, CPSF4, RP11-244H3.4, AC241585.1, AUP1, MARCHF3, ZNHIT6, NDUFC2-KCTD14, ANKMY1, FARS2, LRRC24,
OXNAD1, EIF2B1, MPV17, BORCS8-MEF2B, TMEM69, NELFE, TMEM217, GARIN5A, SPA17, ATP6AP1, FLAD1, RETREG3, ORC3, CENPM, TRIP4, CHMP6, MRFAP1L1, SNAPC2, DPY19L2P3, ARL6IP6, GSS, ABHD8, METAP1, RP5-874C20.8, C1orf52,
ZNF687, NRF1, GATB, CMTM7, PCTP, RP11-561C5.4, RNF25, SDAD1, PSMD10, PTPDC1, SLC38A6, TMED5, POLE2, HACE1, C14orf119, COA4, TCHP, NPHP3-ACAD11, MED22, MFSD8, RSBN1L, COPE, PMF1-BGLAP, UBE2L5, ANAPC10,
GOLGA7, XRCC1, ABHD13, MIF4GD, RNF146, PEX16, TMSB4XP4, AC011513.3, ADGRF3, SNURF, ZNF71, RP11-371E8.4, ATF1, DDX12P, DDX49, RBX1, TENT2, SH3BGRL3, BFAR, OST4, TAMM41, SRPRB, RP11-80H5.5, WASH3P, CAMTA1,
ETFRF1, PDCL3, POGLUT2, TMEM134, ZNF706, ISCA1, SBDSP1, DCAF6, TPST2, SOCS4, RP11-474G23.1, SAAL1, FXYD5, PPP1R7, MCEE, PIK3R2, DNAJC15, CISD1, BRK1, NDUFA3, RP11-977G19.10, ADRM1, FLYWCH2, ZNF767P, STX5,
UBQLN4, ALG9, AIFM2, NDUFB6, ZFR, NDUFA12, FKBP2, PIP4K2C, REEP4, AL358852.1, LAMTOR1, C1orf210, RPTOR, ATP5PF, CDADC1, RANBP3, FOLR2, C20orf96, ZNF282, PRSS3, OSGIN1, PLPBP, SNU13, DMAC1, TMLHE,
NAA38, DAD1, IAH1, NABP2, SOX30, TMEM230, SNRNP40, CDK2AP2, AK8, CUX1, TPP1, CHCHD5, TBP, SNX8, SARNP, RAD51B, PIN4, CARINH, TMEM187, LLPH, RP4-613B23.5, PBDC1, SFXN5, RIT1, ELP4,
SYNJ2BP-COX16, JOSD2, MTG1, SLC35E2A, CINP, PIGF, COG1, RNF5, IGFLR1, ABHD14B, MORN2, DHX16, PKN2, RAD23A, EWSR1, METTL5, SPIDR, IQSEC2, CWC22, STOML1, RPP25L, EAF2, MRPS11, RP11-302M6.4, AC004980.7,
TIGAR, ATP23, MANSC1, ZP3, STAM2, MTRR, ERCC8, CHAC2, RP11-404P21.8, BTD, MSL2, ST3GAL6, CYTH1, SPRYD4, PSTK, CH507-9B2.1, CCL15-CCL14, TTC33, ARID4B, PIBF1, LONRF3, C19orf67, IFI35, BLOC1S2, C10orf95,
YIPF5, PLPP6, ATP5MJ, PRKAR1B, MAT2B, CCNT2, LINS1, BRME1, HECTD2, BABAM1, ZNF771, CCR10, PEX11B, DYNLT2, C2orf76, C1orf74, MAGEH1, PFN1, TAPBP, MRPL34, CARD19, TREX1, KGD4, FASLG, TBPL1

Transcription factor: ZNF346 (zinc finger protein 346)
